Organism: Sus scrofa
Source: Gene Ontology annotations
Aspect: molecular function
Evidence codes: IBA biological aspect of ancestor; IEA electronic annotation

Genes annotated directly (1):
- RPIA: enables, IEA; IBA

GO term: ribose-5-phosphate isomerase activity
Catalysis of the reaction: aldehydo-D-ribose 5-phosphate = D-ribulose 5-phosphate.
Identifier: GO:0004751
Synonyms: 5-phosphoribose isomerase activity; D-ribose 5-phosphate isomerase activity; D-ribose-5-phosphate aldose-ketose-isomerase activity; D-ribose-5-phosphate ketol-isomerase activity; pentose phosphate isomerase (PPI); phosphopentoseisomerase activity
Parent terms: is a intramolecular oxidoreductase activity, interconverting aldoses and ketoses
